LCOR (ligand dependent nuclear receptor corepressor)
Homo sapiens, ChEA3 tissue library, innate immunity

Content: genes co-expressed with the factor in samples of this tissue

Co-expressed genes (300):
USF3, PHC3, AVL9, AGO3, INO80D, SMG1, KMT2C, GPALPP1, NAPG, MKLN1, TNRC6B, CHD9, ZNF264, BRD10, HYCC2, MIPOL1, RPAP2, KPNA5, USP34, ARIH1, HOOK3, ASTN2, TTC17, SMAD2, PRRC2C,
NEDD4, ODF2L, AAK1, NOPCHAP1, ZSCAN30, ZNF621, PIK3C3, SHPRH, CDKL5, MBD5, KIAA1328, PUS7L, TRIM33, BRWD1, UGGT2, CDK12, RLIM, SLC35A3, ZNF431, CFAP54, WDPCP, TMEM45A, ANKRD36, FAM228B, ZNF37A,
USP49, FAM241A, IREB2, LCLAT1, ZNF121, MIGA1, MORC4, ZNF587, LRIG2, UGGT1, ZNF562, ZNF37BP, ALG10B, USP8, THUMPD1, ZNF24, MYCBP2, ORC4, MACF1, BLOC1S6, ANGEL2, BRWD3, ARID1B, ZNF471, PPP1R12A,
PIAS2, INTU, USP37, FRK, BLTP1, ADAM32, RP11-124L9.2, DNAJC10, TBC1D8B, SULT1B1, FSIP2, ZNF518A, ASB3, ZBTB37, ZNF445, FLVCR1, BCLAF3, RO60, ROCK1, NKTR, SETD2, HERC1, MGA, PRKAR2A, PBRM1,
TIGD1, ANKRD17, SLMAP, DBT, GCC2, POU2F1, SRGAP2B, NEMF, RUFY2, MAN1A2, DCAF10, TBC1D32, TFDP2, KAT6A, VPS13A, TAOK1, SECISBP2L, FTO, NIPBL, PCDHA4, ZNF8, RBM25, EFHC1, TMEM182, SMC5,
CCDC30, ACVR2B, CNOT2, DPY19L3, TAF1, BAZ2B, LPP, ANKRD36C, RALGAPA1, ZNF83, UBN2, SREK1, NR2C2, VPS13C, MED13L, ERCC4, N4BP2L2, CNOT6L, ADAMTSL3, TMEM212, HERC4, MIER1, CCDC90B, TTLL5, RP11-1264N5.1,
SLC30A7, RIF1, AP000769.1, ARFGEF1, PHF3, MPV17L, ESCO1, TRMT9B, RBM26, USP33, ATM, ZNF451, FRYL, ICE2, DNAJB14, FGF13, ATP10B, DLG1, STAG2, PRR14L, ZBTB44, HAPSTR1, BDP1, PPP4R3B, DNMT3A,
AFG2A, ZNF397, CFAP69, ZKSCAN8, PEX1, USP9X, TUT4, ZNF148, RAB11FIP2, ZC3H14, RBM33, INTS6, GOLM2, B4GALNT2, TBL1XR1, PDZD8, CCDC144A, WHAMMP2, BIRC6, ZNF605, RBM27, RBM28, ROCK2, ZC3H11A, ABCC9,
PRP4K, KMT2E, ZNF891, ZNF791, NF1, SCAI, CNOT7, TOR1AIP2, LATS1, BCLAF1, MINDY2, HERC2P9, SENP5, HUWE1, MYSM1, NHLRC2, MYO9A, ERCC6L2, MTR, CYP3A5, WIPF2, MRPL42, NCOR1, TTC14, KIF5B,
ZNF347, ATXN7, AKAP9, PTAR1, CYP46A1, JMJD1C, INPP5F, TRIP11, HELB, PHIP, CHD6, MCF2L2, XIAP, ORC2, ZNF426, DDX6, ATP9B, MRTFB, ZNF667, RICTOR, DYRK1A, MON2, HECTD4, GOSR1, YAF2,
PRPF40A, SIN3A, ZBTB35, GNAI3, TASOR, EFNA5, RFX7, ZMYM4, HIPK1, MMS22L, ZC3H6, HELZ, TMTC3, XRCC2, TMOD3, XPO4, NUFIP2, TTBK2, PEX26, ZNF26, ZNF644, DNASE1, TNRC6A, ZNF609, SENP6,
SNX13, SECISBP2, IGSF5, SRSF11, SBF2, QSER1, SRRM1, GOLGB1, GUSBP3, U2SURP, CCDC144BP, CA5B, FLRT2, REST, GPATCH2L, PKN2, XPNPEP3, GK5, ARHGEF12, BMPR1B, ZNF714, GTPBP10, PHF20L1, REV3L, GOLGA4
